Gene list: MCM5
Species: Homo sapiens
Database: Harmonizome dataset Pathway Commons Protein-Protein Interactions
Description: minichromosome maintenance complex component 5. The protein encoded by this gene is structurally very similar to the CDC46 protein from S. cerevisiae, a protein involved in the initiation of DNA replication. The encoded protein is a member of the MCM family of chromatin-binding proteins and can interact with at least two other members of this family. The encoded protein is upregulated in the transition from the G0 to G1/S phase of the cell cycle and may actively participate in cell cycle regulation. [provided by RefSeq, Jul 2008] (NCBI Entrez Gene Database, 4174)
Link: http://www.ncbi.nlm.nih.gov/gene/4174
Set type: interacting protein
Association: protein-protein associations from low-throughput or high-throughput protein-protein interaction data
Measurement: association by data aggregation

Genes (1486):
A1CF AARS1 AARSD1 ABAT ABCE1 ABCF1 ABRAXAS2 ABT1 ACAA1 ACACA ACACB ACAD9 ACADM ACAT1 ACLY ACO2 ACOT9 ACOX1 ACP1 ACSM3 ACTA2 ACTB ACTBL2 ACTC1 ACTN1
ACTN4 ACTR2 ACTR3 ADAMTSL4 ADD1 ADD3 AFDN AGBL1 AGL AGO1 AGO2 AHCY AHNAK AIFM1 AIMP1 AIMP2 AIRE AK2 AKAP1 AKAP8 AKR7A2 ALB ALDH18A1 ALDH2 ALDH3A2
ALDH9A1 ALDOA ALDOC ALYREF AMPD1 ANK2 ANKHD1 ANKRD17 ANP32A ANP32B ANXA1 ANXA2 ANXA4 ANXA7 AP2A1 AP2M1 AP2S1 AP3D1 APC APC2 APEX1 API5 APOBEC3B APOE APP
APRT ARCN1 ARF1 ARF5 ARHGAP1 ARHGEF4 ARL2 ARPC3 ARPC4 ARRB1 ASCC3 ASF1A ASNS ASPH ATAD3A ATG3 ATG4B ATG7 ATIC ATP2A2 ATP5F1A ATP5F1B ATP5F1C ATP5F1D ATP5ME
ATP5MG ATP5PB ATP5PD ATP5PO ATR ATRIP ATXN2L AUH BABAM1 BABAM2 BAG2 BAG3 BCAS2 BCKDHA BCLAF1 BLVRB BMS1 BOLA2 BRCC3 BRIX1 BUB3 BUD23 BUD31 BYSL BZW1
C18orf32 C19orf53 C1QBP CACYBP CAD CALM1 CALML5 CALR CAND1 CANX CAP1 CAPN1 CAPNS1 CAPRIN1 CAPZA1 CAPZA2 CAPZB CARM1 CAT CAVIN1 CAVIN3 CBL CBR3 CBX3 CCAR1
CCDC124 CCDC6 CCDC86 CCDC88C CCNA1 CCNA2 CCT2 CCT3 CCT4 CCT5 CCT6A CCT7 CCT8 CD2AP CD81 CDC42 CDC45 CDC5L CDC7 CDC73 CDCA4 CDK1 CDK2 CDK2AP1 CDK4
CDK5 CDKN1A CDKN1B CDKN2A CEBPA CELF1 CFL1 CHCHD1 CHCHD3 CHD4 CHD6 CHEK1 CHERP CHLSN CHMP2A CHMP4B CHTF18 CIAO1 CIRBP CKAP4 CKAP5 CLIC1 CLPB CLTA CLTC
CLTCL1 CNBP CNDP2 CNOT1 CNP COASY COBLL1 COL17A1 COLGALT1 COPA COPG1 CORO1C COXFA4 CPSF1 CPSF2 CPSF6 CPSF7 CPT1A CRKL CRYBG1 CS CSDE1 CSE1L CSNK1A1 CSNK2B
CSTB CSTF1 CSTF2 CSTF3 CTCF CTNNB1 CTNND1 CTPS1 CTSA CTSD CTSH CTTN CUL1 CUL2 CUL3 CUL4A CUL4B CUL5 CWF19L1 CYCS CYP2C8 CYP4Z2P DAGLB DAP3 DARS1
DARS2 DAXX DAZAP1 DBF4 DBN1 DBR1 DCAF4 DCD DCPH1 DDB1 DDOST DDRGK1 DDX1 DDX17 DDX18 DDX21 DDX23 DDX27 DDX28 DDX39B DDX3X DDX3Y DDX42 DDX46 DDX47
DDX5 DDX50 DDX54 DDX55 DDX56 DDX6 DECR1 DGAT2L7P DHCR24 DHRS2 DHX15 DHX16 DHX29 DHX30 DHX38 DHX9 DIAPH1 DIS3 DKC1 DLAT DLD DNAH1 DNAJA3 DNAJB1 DNAJC10
DNAJC13 DNAJC7 DNAJC9 DNM1L DNM2 DNMT1 DOCK7 DOK1 DPY30 DRG1 DSC2 DSG1 DSP DTD1 DTYMK DUS3L DUT DYNC1H1 E2F1 EBNA1BP2 ECH1 ECPAS EDC4 EEF1A1 EEF1A2
EEF1B2 EEF1D EEF1E1 EEF1G EEF2 EFTUD2 EGFR EHHADH EIF2A EIF2S1 EIF2S2 EIF2S3 EIF3A EIF3B EIF3C EIF3D EIF3E EIF3F EIF3G EIF3H EIF3I EIF3K EIF3L EIF3M EIF4A1
EIF4A3 EIF4B EIF4E EIF4G1 EIF4G2 EIF4G3 EIF4H EIF5A EIF5A2 EIF5B ELAVL1 EMD EMG1 EML4 ENO1 ENO2 EP300 EPB41L1 EPB41L2 EPDR1 EPN1 EPPK1 EPRS1 EPS15 EPS15L1
ERCC4 ERH ERI1 ERLIN1 ESD ESF1 ESYT1 ESYT2 ETF1 ETFA EWSR1 EXOSC4 EXOSC5 EXOSC6 EXOSC9 EZR F7 FAM120A FAM91A1 FAR1 FARP1 FARSB FASN FASTKD2 FBL
FBXO38 FBXO6 FEN1 FERMT2 FERMT3 FGFBP1 FHOD1 FIP1L1 FIS1 FKBP1A FKBP4 FKBP5 FLCN FLG2 FLNA FLNB FLNC FLOT1 FMR1 FN1 FNIP1 FSCN1 FTSJ3 FUBP1 FUBP3
FUS FXR1 FZR1 G3BP1 G3BP2 G6PD GABARAP GABARAPL1 GABARAPL2 GALK1 GANAB GAPDH GAR1 GARS1 GART GCN1 GEMIN5 GFAP GLRX3 GMPS GNAI3 GNB1L GNL2 GNL3 GOLGA7
GOT1 GP1BB GPATCH4 GPC6 GPI GPKOW GRB2 GRB7 GRPEL1 GRWD1 GSN GSTK1 GSTP1 GTF2B GTF2E1 GTF2E2 GTF2I GTF3C1 GTF3C2 GTF3C4 GTF3C5 GTPBP1 GTPBP10 GUF1 GVINP1
GYG1 GYS1 H1-0 H1-1 H1-10 H1-2 H1-3 H1-4 H1-5 H2AC4 H2AC6 H2AX H2BC13 H2BC17 H2BC21 H3-3A H3-4 H4C6 HACD3 HADHA HADHB HARS1 HARS2 HBA2 HBE1
HBG1 HBG2 HBZ HCFC1 HCFC2 HDAC5 HDHD5 HDLBP HEATR1 HEBP2 HEXIM1 HEXIM2 HIP1 HIP1R HK2 HKDC1 HLTF HMGA1 HMGB1 HMGB2 HMGB3 HNF4A HNRNPA0 HNRNPA1 HNRNPA2B1
HNRNPA3 HNRNPAB HNRNPC HNRNPD HNRNPDL HNRNPF HNRNPH1 HNRNPH2 HNRNPH3 HNRNPK HNRNPL HNRNPLL HNRNPM HNRNPR HNRNPU HNRNPUL1 HNRNPUL2 HP1BP3 HPRT1 HPSE HS2ST1 HSD17B10 HSD17B4 HSDL2 HSF2
HSP90AA1 HSP90AA2P HSP90AB1 HSP90B1 HSPA1B HSPA1L HSPA4 HSPA5 HSPA6 HSPA7 HSPA8 HSPA9 HSPB1 HSPD1 HSPE1 HSPH1 HTATSF1 HUWE1 HYOU1 IARS1 IDH1 IDH2 IFI16 IGF2BP1 IGF2BP2
IGF2BP3 IGF2R IGHG1 IGHG2 IGHM IGKV1-5 IGSF8 IK ILF2 ILF3 IMMT IMP3 IMPDH2 INPP4B INPPL1 IPO5 IPO7 IQGAP1 IRS4 IST1 ITGA4 ITGA5 ITSN2 JMY JUN
JUP KARS1 KBTBD6 KCTD12 KDM4A KEAP1 KHDRBS1 KHSRP KIDINS220 KIF2C KIF3A KPNA2 KPNB1 KRT1 KRT10 KRT13 KRT14 KRT16 KRT17 KRT18 KRT19 KRT2 KRT24 KRT3 KRT31
KRT32 KRT33B KRT4 KRT5 KRT6A KRT6B KRT6C KRT75 KRT76 KRT77 KRT78 KRT8 KRT81 KRT82 KRT85 KRT9 KYAT3 KYNU L3MBTL1 LAD1 LAMA5 LARP1 LARP4 LARS1 LDHA
LDHB LETM2 LGALS1 LGALS3BP LGALS7B LGMN LIG3 LMNA LMNB1 LONP1 LRPPRC LRRC47 LRRC59 LSM1 LSM12 LSM14A LSM14B LSM2 LSM3 LSM6 LSM7 LUC7L LUC7L2 LUC7L3 LYAR
LYN LYPLA1 LYPLA2 LYZ MACF1 MACROD1 MACROH2A1 MAGED2 MAGT1 MAP4 MAP4K4 MAP7 MAPK1 MAPRE1 MARCKS MARCKSL1 MARK2 MARS1 MATR3 MAX MBNL1 MCC MCCC1 MCCC2 MCM2
MCM3 MCM4 MCM6 MCM7 MCM8 MCM9 MCMBP MDFI MDH2 MDN1 ME2 MED1 MED14 MEMO1 METTL1 MGME1 MICU1 MICU2 MIF MKI67 MLF1 MLF2 MMS22L MOGS MORF4L1
MORF4L2 MOV10 MPHOSPH10 MRE11 MRM1 MRPL11 MRPL12 MRPL15 MRPL18 MRPL19 MRPL40 MRPL41 MRPL43 MRPL48 MRPL9 MRPS11 MRPS12 MRPS14 MRPS15 MRPS16 MRPS17 MRPS18B MRPS18C MRPS2 MRPS23
MRPS26 MRPS27 MRPS28 MRPS31 MRPS34 MRPS35 MRPS7 MRPS9 MRTO4 MSH2 MSH6 MTDH MTFMT MTHFD1 MTREX MYBBP1A MYC MYH10 MYH9 MYL6 MYO18A NAA15 NAA38 NACA NAE1
NAP1L1 NAPA NARS1 NARS2 NASP NAT10 NBR1 NCAPD3 NCOA7 NDUFA2 NDUFS1 NDUFS3 NEDD4 NEDD8 NEK9 NELFA NELFB NELFCD NELFE NFATC2IP NFKBIA NHERF1 NIF3L1 NIPSNAP1 NIPSNAP2
NME1 NME2 NMT1 NOA1 NOB1 NOC2L NOC3L NOC4L NOLC1 NOM1 NONO NOP14 NOP16 NOP53 NOP56 NOP9 NOTCH1 NPEPPS NPLOC4 NPM1 NQO1 NSDHL NSMAF NSUN2 NTPCR
NUCLEOLIN NUDC NUDCD3 NUDT1 NUDT21 NUDT3 NUFIP2 NUMA1 NUP155 NUP188 NUP210 NUP214 NUP88 NUP93 NUP98 NUSAP1 NXF1 OGT OPA1 ORC1 ORC2 ORC3 ORC5 ORC6 OTUB1
OXSR1 P4HB PABPC1 PABPC4 PABPN1 PAFAH1B3 PAICS PARP1 PBXIP1 PC PCBD1 PCBP1 PCBP2 PCCA PCCB PCK2 PCM1 PCMT1 PCNA PDCD10 PDCD6 PDCD6IP PDF PDHA1 PDIA3
PDIA4 PDIA6 PECR PEG10 PEG3 PES1 PFDN2 PFKL PFKP PFN1 PFN2 PGAM2 PGAM5 PGD PGK1 PGM2 PHB1 PHB2 PHF5A PHGDH PHLDA3 PI4KA PIAS1 PIAS2 PICALM
PIK3R2 PIN1 PIP PIP4K2A PKLR PKM PKP1 PKP3 PLCB3 PLCD3 PLEC PLK1 PLOD1 PLOD3 PLRG1 PLS3 PMVK PNKP PNO1 PNP PNPLA6 POF1B POLA1 POLA2 POLD1
POLD3 POLDIP3 POLE POLE2 POLR1A POLR1C POLR1G POLR2A POLR2B POLR2C POLR2D POLR2E POLR2H POLR2I POLR3A POLR3C POLR3D POLRMT POP1 POP4 POP5 PPA1 PPIA PPID PPIG
PPIH PPIL1 PPIL4 PPM1G PPP1CA PPP1CB PPP1CC PPP1R10 PPP2CA PPP2CB PPP2R1A PPP2R1B PPP2R2B PPP2R2D PPP4C PPT1 PRDX1 PRDX2 PRDX3 PRDX4 PRDX6 PRIM1 PRIM2 PRKAB1 PRKAR2A
PRKCI PRKDC PRMT1 PRMT5 PRP4K PRPF19 PRPF3 PRPF31 PRPF38B PRPF39 PRPF4 PRPF40A PRPF6 PRPF8 PRPH PRRC2A PRRC2C PRSS1 PRXL2A PSD4 PSMA1 PSMA4 PSMA5 PSMA6 PSMA7
PSMB1 PSMB2 PSMB5 PSMC1 PSMC3 PSMC5 PSMC6 PSMD11 PSMD12 PSMD13 PSMD2 PSMD3 PSMD6 PSMD9 PSME3 PSPC1 PTBP1 PTBP3 PTCD3 PTGES3 PTPN11 PTPN23 PTRH2 PUF60 PUM1
PUM3 PUS1 PUS7 PWP1 PYCR1 PYCR3 PYGB QARS QKI QPCT R3HCC1 RAB10 RAB15 RAB1A RAB33B RAB35 RAB39A RAB7A RAC1 RAC2 RACK1 RAD21 RAD50 RAE1 RAN
RANBP1 RANBP2 RANBP6 RANBP9 RAP1B RAP2B RAP2C RARS1 RARS2 RAVER1 RB1 RBBP4 RBBP6 RBM10 RBM12 RBM14 RBM15 RBM17 RBM19 RBM25 RBM26 RBM27 RBM3 RBM34 RBM39
RBM4 RBM42 RBM7 RBMX RBMXL2 RCBTB1 RCC1 RCC2 RCN2 RDX RECQL RECQL4 RFC1 RFC2 RFC4 RFC5 RNF2 RNMT RO60 RPA1 RPA2 RPL10 RPL10A RPL10L RPL11
RPL12 RPL13 RPL13A RPL14 RPL15 RPL17 RPL18 RPL18A RPL19 RPL21 RPL22 RPL23 RPL23A RPL24 RPL26 RPL26L1 RPL27 RPL27A RPL29 RPL3 RPL30 RPL31 RPL32 RPL35 RPL35A
RPL36 RPL36A RPL38 RPL4 RPL5 RPL6 RPL7 RPL7A RPL8 RPLP0 RPLP1 RPLP2 RPN1 RPP30 RPP38 RPS10 RPS11 RPS12 RPS13 RPS14 RPS15 RPS15A RPS16 RPS17 RPS18
RPS19 RPS2 RPS20 RPS21 RPS23 RPS24 RPS25 RPS26 RPS27 RPS27L RPS28 RPS29 RPS3 RPS3A RPS4X RPS4Y1 RPS4Y2 RPS5 RPS6 RPS7 RPS8 RPS9 RPSA RPTN RRP12
RRS1 RSL1D1 RTCA RTCB RTRAF RUVBL1 RUVBL2 RXRB S100A10 S100A11 S100A16 S100A7 S100A8 S100A9 SAFB2 SAMHD1 SAR1B SARS1 SART1 SART3 SCAF4 SCAP SCML2 SCN1A SCRIB
SDAD1 SDCBP SDHA SDHB SEC22B SEC23A SEC24A SEC24B SEC24C SEC31A SEPTIN2 SEPTIN7 SEPTIN9 SERBP1 SERPINB13 SERPINB2 SERPINB3 SERPINB4 SERTAD4 SF1 SF3A1 SF3A2 SF3A3 SF3B1 SF3B2
SF3B3 SF3B4 SF3B5 SFN SFPQ SGO2 SGPL1 SH3KBP1 SHMT2 SIK2 SIN3A SIRT7 SKA1 SKA2 SKA3 SLC1A3 SLC25A3 SLC25A5 SLC27A2 SLC2A1 SLC3A2 SLIRP SLTM SMARCA4 SMARCA5
SMARCC1 SMC1A SMC3 SMC4 SMCHD1 SMU1 SMURF2 SND1 SNRNP200 SNRNP70 SNRPA SNRPA1 SNRPB SNRPB2 SNRPC SNRPD1 SNRPD2 SNRPD3 SNRPE SNRPF SNRPG SNU13 SNX3 SOX15 SPATS2L
SPTAN1 SPTBN1 SQSTM1 SREK1 SRI SRM SRP14 SRP68 SRP9 SRPRA SRPRB SRRT SRSF1 SRSF11 SRSF2 SRSF3 SRSF4 SRSF5 SRSF6 SRSF7 SRSF9 SSB SSBP1 SSR4 SSRP1
STAT1 STAT5B STBD1 STIP1 STMN1 STOM STON2 STRAP STUB1 SUB1 SUGP2 SUMO2 SUMO3 SUPT16H SUPT5H SUPV3L1 SYK SYNCRIP SYNE1 TAF1 TAF15 TAGLN2 TARDBP TARS1 TARS2
TBC1D15 TBC1D2B TBL2 TCEA1 TCERG1 TCP1 TDRD5 TECR TENM3 TEX10 TF TFAM TFB2M TFG TFPI TGM1 TGM2 THBS1 THRAP3 THUMPD1 TIA1 TIAL1 TIMM44 TIMM50 TJP1
TJP2 TKT TMED10 TMEM109 TMEM160 TMEM214 TMPO TMX1 TNPO1 TNPO2 TNRC6B TOMM34 TONSL TOP1 TOP2A TOX4 TP53 TPI1 TPM1 TPR TRA2A TRA2B TRAP1 TRIM21 TRIM25
TRIM28 TRIM29 TRIP12 TRMT112 TRMT2A TRMT6 TRMT61A TRRAP TSLIG2 TSLIG3A TSLIG3B TSN TSR1 TTC9C TTLL12 TUBA1A TUBA1B TUBA1C TUBA3C TUBA4A TUBB TUBB1 TUBB2A TUBB3 TUBB4B
TUBB6 TUFM TXN TYMS U2AF1 U2AF2 U2SURP UBA52 UBAP2L UBC UBE2L3 UBE2M UBE2NL UBL5 UBR4 UCK2 UFL1 UGDH UHRF1 UPF1 USP10 USP14 USP19 USP39 USP7
UTP14A UTP18 UTP23 UTP3 VAMP8 VAPA VARS1 VARS2 VASP VCAM1 VCL VCP VDAC1 VDAC2 VIM VPS35 VPS45 VTA1 VTN WBP2 WDR1 WDR11 WDR36 WDR45B WDR77
WRNIP1 XPO1 XPO5 XPOT XRCC5 XRCC6 XRN2 YAE1 YARS1 YARS2 YBX1 YBX3 YES1 YLPM1 YTHDC2 YTHDF2 YTHDF3 YWHAB YWHAE YWHAG YWHAH YWHAZ ZC3H11A ZC3H15 ZC3H4
ZC3HAV1 ZCCHC3 ZCCHC8 ZFP91 ZFR ZNF207 ZNF326 ZNF787 ZNFX1 ZRANB2 ZYX
